Organism: Homo sapiens
Source: Orphanet rare diseases and associated genes

Associated genes (2):
- RGS9 (regulator of G protein signaling 9): disease-causing germline mutation(s), PMID:14702087
- RGS9BP (regulator of G protein signaling 9 binding protein): disease-causing germline mutation(s), PMID:14702087

Disease: Bradyopsia
A rare genetic retinal disorder characterized by childhood-onset of markedly delayed visual adaptation to both dark and light conditions, marked difficulties tracking moving objects, and mild photophobia. Visual acuity is variably reduced, while color vision is unaffected.
Identifier: ORPHA:75374
Parent terms: is a Rare isolated non-progressive generalized retinal disorder
